Set: photosynthetic membrane
Species: Homo sapiens
Database: Harmonizome dataset COMPARTMENTS Text-mining Protein Localization Evidence Scores
Description: A membrane enriched in complexes formed of reaction centers, accessory pigments and electron carriers, in which photosynthetic reactions take place. (Gene Ontology, GO_0034357)
Set type: cellular component
Association: protein-cellular component associations from automated text-mining of biomedical literature
Measurement: association by text-mining

Genes (316):
ARPP21, BFSP2, SPX, CYP26A1, YME1L1, DECR1, TSPO, SAMHD1, MGAM, SH3TC2, GPR152, FES, SOD2, FDXR, CAT, SMAD4, CLEC3A, CLEC2B, CLEC10A, PLOD1, TXN, CPA1, ATP5PO, NME1-NME2, BPHL,
GSR, NME2, DNAH8, LGALS3BP, UQCRFS1, CPA2, PCK2, PCK1, MED4, UNK, FBP1, MDH1, MDH2, PPOX, NOL9, EFS, ITGA2, BLID, CDSN, SNRNP40, NETO2, CLPP, YJU2B, GLUL, ATP5F1E,
ATP12A, ATP4A, DNPH1, F2, SRP54, CELSR3, RUNX1T1, SRI, GAPDH, FECH, PSCA, PC, CELA2A, LRRC25, PDSS1, SPMAP2, RPE, PERP, TRO, KRT86, HTRA1, BLVRB, HPD, DHX9, PPP1R14A,
PAF1, GMPPB, PTGDR, HSPD1, HAO1, HAO2, TP53INP1, WBP1L, GUSB, TAS1R1, ANGPTL6, ALB, AIP, MANEAL, ALDH18A1, CRYZ, TKT, RHO, PSD4, PXT1, AURKAIP1, CACNB4, LAP3, CARS1, TGM1,
TSKU, RABGGTB, NPDC1, FDX1, XPNPEP1, SFTPA1, INF2, CAPNS1, ZBTB48, CARS2, CLPS, PSD3, ACKR5, CLPB, COQ6, LYZ, TNFRSF11A, ADAMTS2, HSPA4, AVPR2, CFH, PRDX5, CDIPT, PPA1, PPCS,
RNH1, CDS2, SCARA3, TAB1, POGK, CDIP1, PAPSS1, MCM8, MON1A, MOSPD3, FDPS, RPIA, NFU1, OR2AG1, DHRS2, CGA, PRRC2A, STOM, PSG1, PLA2G1B, NOC2L, DDX5, CMAS, PPP1R8, SRA1,
NNT, CA2, NCR3, GPANK1, SCNN1A, MN1, SLC25A3, CAMTA1, RBBP9, SMPX, GGPS1, ATP5PF, SPTA1, FKBP2, ME1, OVGP1, GLDC, EIF5A, ATP11A, C3orf18, G6PD, CCDC62, TCEA2, RPS19, CTU1,
AP2B1, GNAL, RPL22, CLCN2, COG8, HSPB8, IL4I1, PGK1, PRSS30P, PECR, JTB, MIDN, SHMT1, KLHL27, PGP, MB, RPS18P12, DYNLL1, PATZ1, ADRA1D, CALM2, CALM3, RBSN, CALM1, RNF19B,
RPS18, SCNN1B, VKORC1, ARHGEF19, KCNK1, TYRL, ALLC, CA1, CALU, NDUFA13, ME3, FPGT, MYB, ASL, C1orf167, APC2, HLA-DRB5, NADK, STK16, TPI1, FLT1, LPO, LARS2, PRAC1, PRPF40B,
IGHG1, TBX15, MSRA, RHOA, PLCE1, LRP10, PDCL2, IMPACT, FCGR3B, HSP90AA1, HOXC6, KMT2A, PNKD, FTL, LRRC4C, FTH1, ME2, NVL, PGAP3, ATP6V1A, NME3, CHL1, PER2, PROK2, ZBTB17,
ALDOC, PRKACB, SPIN3, MESD, METTL13, NFYB, IDH2, NME4, IFITM1, FBLIM1, ZNF197, GSX1, SKIC2, CPE, DRAP1, PIF1, PDCL3, SIX2, CFAP410, NCF4, ZNF79, NFYA, NBPF10, SLC26A6, CPLX1,
ADH1A, ATP5IF1, LHB, TP63, SCX, MSH2, SLC27A1, RPS2, PYGB, PYGL, PYGM, LDHAL6A, SOCS2, LDHB, LDHA, PGS1, CYP4B1, UGP2, CSNK2A1, DCLRE1C, AKTIP, AP2S1, PDXP, AP1S1, GZMM,
PNLIP, PES1, TRIM10, TRIM26, SAR1B, TRIM15, CPEB1, CNTN3, ACE2, PGLS, FEN1, EGLN2, ZNF77, SERPINA6, MTO1, VTA1
